GO term: cyclic-GMP-AMP transmembrane transporter activity
Species: Gallus gallus
Database: Gene Ontology annotations
Description: Enables the transfer of cyclic-GMP-AMP from one side of a membrane to the other.
Identifier: GO:0140360
Parent terms: is a adenine nucleotide transmembrane transporter activity; is a guanine nucleotide transmembrane transporter activity; is a purine ribonucleotide transmembrane transporter activity
Aspect: molecular function
Evidence codes: IEA electronic annotation

Genes annotated directly (2):
- SLC19A1 (solute carrier family 19 member 1): enables, IEA
- LRRC8A (leucine rich repeat containing 8 VRAC subunit A): enables, IEA
